Organism: Homo sapiens
Source: Harmonizome dataset DISEASES Curated Gene-Disease Association Evidence Scores
Set type: disease
Association: gene-disease associations by integrating evidence from manual literature curation
Measurement: association by literature curation

Genes (8):
- FUS (FUS DNA/RNA binding protein)
- ERG (ETS transcription factor ERG)
- EWSR1 (EWS RNA binding protein 1)
- ETV4 (ETS variant transcription factor 4)
- TBXT (T-box transcription factor T)
- ETV1 (ETS variant transcription factor 1)
- FEV (FEV transcription factor, ETS family member)
- FLI1 (Fli-1 proto-oncogene, ETS transcription factor)

Gene set: musculoskeletal system cancer
An organ system cancer located_in the muscular and skeletal organs and characterized by uncontrolled cellular proliferation of the musculoskeletal organs. (Human Disease Ontology, DOID_0060100)
